ZNF483 (zinc finger protein 483)
Homo sapiens, ChIP-Atlas target genes

Method: ChIP-seq peaks within 1 kb of the transcription start site, averaged over public experiments; at most 1,000 genes are listed

Genes ranked by mean peak score (1000):
NPAS4, IQSEC3, XKR7, MTRNR2L2, RANBP3, RAB37, MTRNR2L8, HTR5A, INSM2, CPLX2, CELSR3, CHGB, GLRA1, BARHL1, SLC7A6OS, PRMT7, LHFPL5, LEMD3, L1CAM, ABCC6, RABGGTA, CAT, KDM3A, SCRT2, SPOP,
IRF9, KLF11, TIGD1, EIF4E2, DDX18, GCFC2, CENPA, ANKRD36, UBE2Q1, AATF, IKZF3, CDIP1, KATNA1, PES1, RBM28, USP37, CNOT9, NTSR2, ZFYVE27, SCFD1, MED23, PPP1R3C, HEATR5A, EVI5, RAB5IF,
RNF130, POLR3E, NEURL2, DDX1, CTSA, PMS2, AIMP2, PTPRS, ANKRD36C, IPO4, POLR2J3, VTA1, NMBR, CCDC92B, HEMK2, CCDC88A, HPCA, NME1-NME2, NME1, PIK3R3, CEP295, GINS1, CES1, RPS7, ZNF473,
VRK3, SLC39A3, PEX3, ADAT2, TINF2, ZCCHC3, GTF2H2C_2, GTF2H2C, STX16, PCNA, TCN2, RSPH3, MRPL38, KANSL3, CKLF-CMTM1, CKLF, CCDC107, CMTR2, IFT38, WDR36, NR1D1, HSPE1-MOB4, HSPE1, HSPD1, SCRT1,
LOC112694756, SLC25A21, DHDDS, TMEM230, MRPL44, PRMT5, CDK5RAP1, MRPL45, CDCA7, MAPK8IP2, SCGN, STAT3, PRAP1, NSFL1C, EMC9, POLE4, HDAC2, BAIAP2, PMVK, NPPB, HECTD1, RFC1, METTL9, SRRM3, SF3B6,
FAM228B, RWDD1, EIF4A3, SAYSD1, CASC3, SLC25A10, RNASEH1, TCFL5, DYNLT2, PSMF1, ERMARD, RPL27, PET117, KAT14, BRMS1L, LAMP1, SNX17, ODC1, NUF2, EIF2B4, GORASP2, CPSF1, MFF, DTD2, RMND1,
OGDHL, ELOVL3, DCP1A, DCPH1, INTS12, GSTCD, PTDSS1, MTERF3, TRIP4, NOB1, ANO10, ABHD5, NOL11, MIPOL1, CCNL1, ATIC, ZCCHC4, USPL1, TMA16, HMGB1, ABCA3, RABL2B, ANKAR, GDAP1L1, PLEKHM3,
CNPY3, TBC1D13, ERLIN1, SEC14L1, DPY19L4, USP32, SLC45A4, HBQ1, ZNF292, TOMM34, TM9SF1, STK4, CYP20A1, SRP54, SPAG4, NPRL2, MOB4, H4C12, GOPC, CYB561D2, ATAD2B, SNRPB, VGF, RAD50, MYH7B,
GSS, NOL7, NBPF1, MTIF2, FRA10AC1, EFTUD2, DNAAF19, SULT1A4, SULT1A3, SCAPER, PHF20, HMGA1, NAGK, AIP, STX18, KAT5, EBAG9, DBI, CGRRF1, C2orf76, C1QBP, VWC2L, RMND5A, MIA2, GTF3C3,
C10orf88, USP4, UBFD1, UBE2D3, EARS2, CISD2, TRMT2A, TMEM106B, RANBP1, NRL, G6PC3, ZBTB45, GPCPD1, TTPAL, SEC23B, SDHAF3, AARS2, TMEM181, PABPN1, KCNH1, MARCHF7, RPL31, PDS5A, DCAF11, STK25,
PHF1, KDM1A, FANCL, DNAJC11, PGRMC2, EIF2D, E2F6, TEFM, RRP1B, LDHA, HSF2BP, ALKBH2, ZNF84, WDR35, PSMD3, UTP11, TCAIM, EXD1, CHRM4, CHP1, SCAND1, NRSN1, ASB6, HDAC4, TAMM41,
PTP4A2, MPHOSPH6, INTS1, COPS7A, SMG1, EFHD1, DRG2, DHRS4, NDUFAF5, MRPL58, ESF1, NHLRC1, ZFR, TMX3, SMARCAL1, CCDC102B, WDR33, CCAR2, ARFGAP3, ZBTB9, STXBP6, NDUFAF1, FMNL3, MIS18BP1, MTF2,
CHRNB2, THAP5, PPP4R3B, DNAJB9, UNC80, SF3A3, HPCAL1, NABP1, ENO1, TRIM44, SPRYD4, SLC44A1, CERS6, C2CD5, TUBGCP3, FER, WASHC2C, DTNBP1, APMAP, METTL8, DCAF17, TRPC4AP, TDP2, KCNK12, G2E3,
ACOT13, STAT1, SMIM14, NPDC1, H4C11, SLX1B, SLX1A, RSAD1, MAP2K7, BOLA2B, BOLA2, TAF1B, RBM45, FOXN2, WTAP, SOD2, RIOK1, PRKN, PACRG, NDUFA12, MSL2, LATS1, CBX1, CAGE1, ARL6IP1,
NUDT15, NUBP1, SRP19, SF3A2, PLEKHJ1, LRP2BP, ANKRD37, P4HA1, LEMD2, FITM2, GATAD2A, PEDS1-UBE2V1, PEDS1, TSN, SAXO1, RRAGA, PKIG, DNMT3A, ZNF23, TBL3, NOC3L, NDUFS7, EPHA10, EAPP, TMEM186,
PMM2, GMCL1, OPA1, ZNF219, PDRG1, NHEJ1, MAZ, HIBCH, GTF2H2, CRLS1, CENPS-CORT, CENPS, ASNSD1, ASDURF, MC1R, LARP1, ZNF337, SRSF1, MRPS18C, IMPDH2, HELQ, DCAF10, PA2G4, NME2, SEZ6,
KCTD5, FOXRED2, ERLEC1, ASB3, STMN3, PLEKHG4, NANP, FAM177A1, CPPED1, RTF2, MRPL52, PRKDC, PPP1R3E, MCM4, LDAH, ASF1A, VDAC3, SDR39U1, MTHFD2, ALG10B, UQCC2, ZNF326, ZMPSTE24, TBCD, IFNAR1,
CDK4, ZNF76, WDR74, SOS1, SF3B5, RMDN2, PALB2, NOXA1, DCTN5, VPS35L, SCAF11, CSTF1, CFAP20, AURKA, AK2, TRMT6, SLBP, PSMD7, MCM8, COX18, AP1G2, USP15, SNRPB2, LRRC37A3, CLN5,
USP42, SLC33A1, CCDC66, ZNF554, XPNPEP3, TASOR, ST13, AURKAIP1, ADAM17, RIN1, MCOLN1, ATR, SSBP1, MYO1B, RAD9A, PAXBP1, SACK1D, CPQ, BIRC6, AAR2, VPS16, PCED1A, EBPL, ZNF232, WDR89,
TRMT61B, RPS15A, PNPT1, OXA1L, NCOA5, ZC3H6, TOR1AIP1, SMIM26, POR, GOSR2, EIF2B3, CUL7, CHD8, ZNG1B, CBFA2T2, ACYP2, ZNF248, SUPT3H, MRPL17, CRNKL1, COPS6, COIL, CFAP61, TMEM18, SMIM12,
PTCD1, PRORP, PPP2R3C, POLG, KDM8, CPSF4, ATP5F1E, AQR, AKR1A1, TMEM132A, SCAMP5, RPL37A, RNF43, MANBAL, VARS2, MLLT1, KANK1, TOB2, SNAP25, ZNF451, H1-2, CDK5RAP3, CCNJ, SPAG16, GZF1,
DNAJC10, VMA12, TAOK2, POLDIP2, PGD, MTRES1, AGMAT, TRIM37, SRRT, RIOK2, PSMC4, VMP1, UBR4, SRFBP1, SEH1L, PTRH2, GSTA4, EPB41L4B, CYB5R4, NARF, ZNF184, RBBP5, SNAP47, SLC25A36, LRRC59,
JMJD4, ATP5MC2, THUMPD2, HMGN3, DCLRE1B, AP4B1, UBAP2L, NID1, NDUFAB1, COMMD1, LTAP1, TTI2, SLC35A3, RAB18, PYGB, NCOA3, FUS, FRG1, ATRN, ZNF891, ZNF10, TMEM101, PARP2, METTL3, NEDD8-MDP1,
NEDD8, MTERF1, MITD1, GMPR2, FAM120B, EFCAB13, DR1, ZNF593, RPS6, RBSN, NOP14, MED31, GRK4, DDX46, C1orf232, C17orf100, RBM12, MRPL27, FAN1, EME1, EIPR1, CPNE1, CDC16, UQCRQ, ROMO1,
NFS1, GDF9, ESYT3, EIF2S2, DFFB, COMMD2, CLK1, CEP104, ACTR3, ZNF341, TTC21B, PRICKLE4, PLK3, MBIP, KPNA5, FRS3, EIF3B, DHX8, TEX14, RPL38, RAMAC, RAD51C, NUP107, KRI1, WDR11,
THOC3, MIEN1, ESCO1, CEP126, BUD13, AHI1, ZC3H8, XRN2, USP36, SRSF6, PSMD9, HPD, AP3S1, RPS29, GTF3A, CEP350, REXO5, PTPN4, NFAT5, HS1BP3, ERI2, BECN1, ARL14EP, TBC1D19, SURF6,
RHBDD1, RALGAPA1, PLD6, PIGF, NAPB, GPN1, DYRK3, CRIPT, CCDC121, C1orf53, SSNA1, SMARCD2, SH2B1, PPARD, LIN54, DSTYK, DCLRE1C, ZNG1E, CALM1, ANAPC2, TMEM242, SLC25A13, DSN1, CNPPD1, ABCF1,
UBA52, RHOG, LTV1, FERMT1, DHRS4L2, METTL5, ASCC1, ANKRD40, ANAPC16, UBE2Z, TXLNA, TTC32, TRAPPC6B, PSMD8, POT1, LTBR, INO80C, FZD5, DIMT1, COMMD6, BIRC2, ZNF425, ZNF398, TPD52L2, TMEM268,
TMEM177, TM2D1, RTEL1, FANCA, CBS, AGPS, THNSL1, THEM4, SNAI1, SGF29, PCK2, MRPL40, KIFC1, IDH3B, HIRA, FBXO33, CAMTA1, TMEM14B, PTPN18, PPP6R1, PPP1R3D, LAP3, H4C3, FAM217B, EZH1,
EEF2K, COQ2, B3GAT2, ASXL1, SH3D19, POLR2C, PARL, NUP62, IL4I1, CAB39, ATF5, TOMM5, SDHD, RBM34, PAQR7, UCHL3, SNRPD1, SGO2, RPL23, MED4, IL18R1, FAM227B, EMC8, DTWD1, COX4I1,
UTP20, RBL1, MTX2, COCH, CCDC83, API5, AGGF1, ZNF3, IFT56, PPP1CB, NPM1, LONP1, CATSPERD, C6orf89, TP53I3, RPL10A, NOMO2, ZNF286A, TRA2B, TFB1M, RPL37, PCNX4, MRPL53, EP400, DPP8,
TUBA1B, THUMPD3, TGOLN2, SGTA, NUP153, GDAP1, ECI1, COG7, ARIH1, WDSUB1, TMEM209, KLHL20, EIF2AK1, CEP83, TBC1D15, NUFIP2, NR1D2, NOP9, NKIRAS1, NAGA, FAM47E, DHRS1, DENND6A, DDX56, ZNFX1,
TIMM22, SLC39A13, POLR1B, MST1, ALG1, RPIA, PYURF, PTPRN, PPM1D, PIGY, HERC3, GOLT1A, ARL2BP, UCHL5, TTC6, TEX261, RO60, FOXA1, CIPC, BLOC1S5, SYNRG, STOML2, RAD52, POP7, PNO1,
LRRC10B, FBXO46, CHMP4B, CEP70, ATP6V1B2, ZNF438, TRMT11, KIF2A, HERC5, GFPT1, ZNF165, ZCCHC7, VPS29, SCNM1, RRP1, RNF19A, RAD9B, OGT, NT5C, MTHFD1, LYSMD1, CCDC150, C19orf53, AMZ2, PDIA5,
ITGB3BP, EFCAB7, DNAJB2, CPE, XKR9, VARS1, SECISBP2L, PSMB5, MAVS, LACTB2, ITFG2, FAM8A1, EPRS1, RETSAT, NAT10, HEXD, GPHN, FADS2, FADS1, CITED2, CIMIP6, WFDC3, TERF2, NLRC4, DNTTIP1,
C18orf21, AVPI1, TSSC4, STRADA, RAB4A, NFATC3, MPHOSPH10, MCEE, MAP4K1, KHDRBS1, HAAO, EIF3K, DNER, CTSH, ZSCAN12, ZNF335, WDR75, WDHD1, DYNLT4, SOCS4, SMPDL3A, NUP54, ETAA1, DUSP28, DTWD2,
DNTTIP2, CNTRL, BTBD19, ANKMY1, SRSF11, SLC9B1, SLC24A1, NEK2, MEST, LRRC40, INTS14, ZNG1C, TNFRSF21, SLC35F5, PUM2, PLS1, GCA, ACSL3, ZSWIM7, TTC19, SNX5, RDH14, RALGAPB, PSMA6, POMZP3,
PNPLA8, MGME1, MCUR1, ZNF783, RSL1D1, PTPN2, PKP4, PDCL3, MYBBP1A, FAF1, USP40, GTF2E2, ERCC5, CTR9, ASCC3, ACAD9, ZER1, TSLIG1, TRIAP1, RPP38, RBBP4, PPP1R11, PDK1, MLLT10, KPNB1,
H4C2, EIF3C, ALCAM, UGGT1, TOX4, TAF15, RAB2B, LUC7L2, HNRNPA1L2, FMC1-LUC7L2, FMC1, DSP, MRPL16, INTS2, HEXA, FNTA, FLOT1, CCT4, USP53, SNF8, SLC25A40, NME6, NFX1, NUCLEOLIN, HSD3B7,
HLCS, H3C3, DBF4, COPS4, CLN6, CCDC43, YTHDF1, UBOX5, SRP68, RGS2, PIGO, PC, NOL10, FASTKD5, ACBD6, VRK2, TM7SF3, SYP, PPIL3, NIF3L1, FBXW7, EIF3CL, DHX40, DHRS13, C15orf61
